DCLRE1C
Homo sapiens, Enrichr library BioPlex 2017

Set type: proteins that physically interact with the named protein or belong to its complex
Resource: http://bioplex.hms.harvard.edu/

Genes (18):
- AKAP11 (A-kinase anchoring protein 11)
- ANKRD28 (ankyrin repeat domain 28)
- ANKRD52 (ankyrin repeat domain 52)
- CDC27 (cell division cycle 27)
- MTHFR (methylenetetrahydrofolate reductase)
- PPP2R5E (protein phosphatase 2 regulatory subunit B'epsilon)
- PPP6R1 (protein phosphatase 6 regulatory subunit 1)
- PPP6R2 (protein phosphatase 6 regulatory subunit 2)
- PRKAA1 (protein kinase AMP-activated catalytic subunit alpha 1)
- PRKAA2 (protein kinase AMP-activated catalytic subunit alpha 2)
- PRKAB1 (protein kinase AMP-activated non-catalytic subunit beta 1)
- PRKAB2 (protein kinase AMP-activated non-catalytic subunit beta 2)
- PRKACB (protein kinase cAMP-activated catalytic subunit beta)
- PRKAG1 (protein kinase AMP-activated non-catalytic subunit gamma 1)
- PRKAG2 (protein kinase AMP-activated non-catalytic subunit gamma 2)
- SPATA20 (spermatogenesis associated 20)
- TRIM26 (tripartite motif containing 26)
- ZSWIM8 (zinc finger SWIM-type containing 8)
